# MMD

Organism: Homo sapiens
Source: miEAA, NPInter mature

microRNAs (92):
- hsa-miR-101-3p
- hsa-miR-106a-3p
- hsa-miR-122-3p
- hsa-miR-1225-3p
- hsa-miR-1229-3p
- hsa-miR-124-3p
- hsa-miR-1253
- hsa-miR-1257
- hsa-miR-128-3p
- hsa-miR-1284
- hsa-miR-1305
- hsa-miR-130a-3p
- hsa-miR-130b-3p
- hsa-miR-136-3p
- hsa-miR-139-3p
- hsa-miR-140-3p
- hsa-miR-142-3p
- hsa-miR-143-3p
- hsa-miR-144-3p
- hsa-miR-148a-3p
- hsa-miR-148b-3p
- hsa-miR-150-3p
- hsa-miR-152-3p
- hsa-miR-154-3p
- hsa-miR-15b-3p
- hsa-miR-16-2-3p
- hsa-miR-181a-2-3p
- hsa-miR-1825
- hsa-miR-1914-3p
- hsa-miR-1915-3p
- hsa-miR-195-3p
- hsa-miR-199a-3p
- hsa-miR-199b-3p
- hsa-miR-200b-3p
- hsa-miR-200c-3p
- hsa-miR-205-5p
- hsa-miR-216a-3p
- hsa-miR-223-3p
- hsa-miR-224-3p
- hsa-miR-27a-3p
- hsa-miR-27b-3p
- hsa-miR-29b-1-5p
- hsa-miR-300
- hsa-miR-301a-3p
- hsa-miR-301b-3p
- hsa-miR-302b-3p
- hsa-miR-302d-3p
- hsa-miR-30b-3p
- hsa-miR-3148
- hsa-miR-3163
- hsa-miR-3168
- hsa-miR-3180-3p
- hsa-miR-3200-3p
- hsa-miR-323a-3p
- hsa-miR-338-3p
- hsa-miR-33a-3p
- hsa-miR-340-3p
- hsa-miR-3681-3p
- hsa-miR-369-3p
- hsa-miR-381-3p
- hsa-miR-421
- hsa-miR-4251
- hsa-miR-4272
- hsa-miR-4275
- hsa-miR-4276
- hsa-miR-4282
- hsa-miR-4286
- hsa-miR-429
- hsa-miR-4295
- hsa-miR-4314
- hsa-miR-449b-3p
- hsa-miR-452-3p
- hsa-miR-454-3p
- hsa-miR-466
- hsa-miR-513a-3p
- hsa-miR-518a-3p
- hsa-miR-519a-3p
- hsa-miR-519b-3p
- hsa-miR-519c-3p
- hsa-miR-527
- hsa-miR-545-3p
- hsa-miR-548c-3p
- hsa-miR-548x-3p
- hsa-miR-579-3p
- hsa-miR-580-3p
- hsa-miR-582-3p
- hsa-miR-589-3p
- hsa-miR-607
- hsa-miR-620
- hsa-miR-877-3p
- hsa-miR-888-3p
- hsa-miR-9-3p
